Set: NCI-H661
Species: Homo sapiens
Database: Harmonizome dataset COSMIC Cell Line Gene CNV Profiles
Set type: cell line
Association: gene-cell line associations by copy number variation of gene across cell lines
Measurement: copy number variation by microarray

High copy number (223):
AFG2A, TFAP2B, TFAP2D, EXOC1, LOC644145, CEP135, CRACD, RNA5SP411, LINC02167, SGCB, FBXO9, GSTA3, GSTA2, GSTA1, CILK1, GSTA4, GSTA5, GSTA7P, GCM1, DCUN1D4, LRRC66, MIR4307, PAQR8, TRAM2-AS1, MIR133B,
TMEM14A, MIR206, LOC730101, TRAM2, SPATA18, IL17F, PKHD1, MCM3, EFHC1, IL17A, CATSPERG, LOC283914, C19orf33, PSMD8, KCNK6, DPF1, GGN, YIF1B, SPRED3, PPP1R14A, RASGRP4, SPINT2, TSLIG3C, SYCN, PAK4,
G2E3, NCCRP1, MAP4K1, CAPN12, RYR1, ACP7, EIF3K, LGALS7, ACTN4, IFNL3, IFNL2, IFNL4, LOC100505835, LOC100506071, HNRNPL, SLC7A9, RGS9BP, LOC400684, SIRT2, FBXO27, ANKRD27, DPY19L3, TDRD12, ZNF507, MRPS12,
NFKBIB, COCH, FBXO17, LINC00906, RINL, ECH1, SCFD1, SARS2, PDCD5, ZNF781, CFL2, PLD3, LINC01551, PRX, HIPK4, AP4S1, MIR624, NUDT19, MIR641, FOXG1, SNORD66, C19orf47, PRKD1, SERTAD1, EGLN3,
SERTAD3, HECTD1, FAM177A1, MAP3K10, EAPP, BAZ1A, AKT2, IGBP1P1, UQCRFS1, SPTSSA, TTC9B, SNX6, MIR548AI, LRFN1, SRP54, CCNP, STRN3, IFNL1, GMFG, PRORP, PSMA6, PPP2R3C, ZNF780A, ZNF780B, LINC03103,
SELENOV, EID2, GPR33, MED29, RPS16, PLEKHG2, AKAP6, NFKBIA, PAF1, PSMC4, FCGBP, DYRK1B, TIMM50, TSHZ3, SUPT5H, MIR4530, DLL3, HEATR5A, ZNF546, EID2B, DTD2, ZFP36, FBL, LGALS13, SAMD4B,
LEUTX, LGALS17A, CLC, LOC100129935, ARHGAP5, NUBPL, BRMS1L, ZNF536, ARHGAP5-AS1, LGALS16, PTCSC3, LINC00609, INSM2, RALGAPA1, LGALS14, PLEKHF1, NKX2-8, POP4, NKX2-1, PAX9, C19orf12, MBIP, SFTA3, VSTM2B, LOC284395,
URI1, CCNE1, SLC25A21, DPPA3, CCL28, LOC100132356, LOC153684, HMGCS1, ZBTB35, LOC100506639, ANXA2R, LOC648987, TMEM267, C5orf34, MRPS30, SELENOP, PAIP1, CCDC152, HCN1, FGF10, NNT, UBE2MP1, NOVA1, LOC100130700, LOC146481,
LGALS4, LGALS7B, ZNF607, LOC644554, PPDPFL, SIPA1L3, ZNF573, LOC100631378, WDR87, SNAI2, NPAS3, SMCO2, FGFR1OP2, TM7SF3, MED21, C12orf71, BMAL2, INTS13, STK38L, SSPN, ITPR2, LINC00477, SOX5

Low copy number (14):
- ANKRD20A4P (ankyrin repeat domain 20 family member A4, pseudogene)
- FOXD4L6 (forkhead box D4 like 6)
- ZNG1F (Zn regulated GTPase metalloprotein activator 1F)
- LOC100133920 (methylenetetrahydrofolate dehydrogenase (NADP+ dependent) 1 like pseudogene)
- LOC440896
- PGM5P2 (phosphoglucomutase 5 pseudogene 2)
- TMPRSS11E (transmembrane serine protease 11E)
- FAM13A (family with sequence similarity 13 member A)
- LOC645166
- PRKN (parkin RBR E3 ubiquitin protein ligase)
- SPATA31A6 (SPATA31 subfamily A member 6)
- DMD (dystrophin)
- CNTNAP3B (contactin associated protein family member 3B)
- ALG1L2 (ALG1 chitobiosyldiphosphodolichol beta-mannosyltransferase like 2)
